MP:0002275 abnormal type II pneumocyte morphology
Mus musculus, Enrichr library MGI Mammalian Phenotype 2017

Set type: genes associated with a phenotype

Genes (26):
Mapk6 Cebpa Lyst Nos3 Rab38 Hbegf Abca3 Hspa5 Adgrf5 Fstl1 Ccn2 Lrrk2 Cited2 Nkx2-1 Cav1 Npc2 Sftpb Npc1 Cby1 Lipa Pthlh Cyp1a2 Hopx Ndst1 Abca12
Nabp2
